# Hyphal cell wall

Organism: Homo sapiens
Source: Enrichr library Jensen COMPARTMENTS
Set type: proteins located in a subcellular compartment
Resource: http://compartments.jensenlab.org/

Genes (15):
CLEC7A ECE1 EDF1 F3 GFM1 IL4I1 LY6E MBL2 PMAIP1 RDH11 SACM1L SDHB SKAP2 SLCO2A1 SUGCT
